microRNA set: positive regulation of axon extension involved in axon guidance (GO:0048842)
Species: Mus musculus
Database: miEAA, GO Annotations indirect mature

microRNAs (37):
mmu-miR-106a-5p, mmu-miR-124-3p, mmu-miR-126a-3p, mmu-miR-140-5p, mmu-miR-146a-5p, mmu-miR-149-5p, mmu-miR-150-5p, mmu-miR-15a-5p, mmu-miR-16-5p, mmu-miR-17-3p, mmu-miR-17-5p, mmu-miR-181a-5p, mmu-miR-190a-5p, mmu-miR-19b-3p, mmu-miR-200a-3p, mmu-miR-20a-5p, mmu-miR-20b-5p, mmu-miR-210-3p, mmu-miR-27b-3p, mmu-miR-29b-3p, mmu-miR-329-3p, mmu-miR-340-5p, mmu-miR-34b-5p, mmu-miR-362-3p, mmu-miR-370-3p,
mmu-miR-381-3p, mmu-miR-466d-5p, mmu-miR-466f-3p, mmu-miR-466i-3p, mmu-miR-466i-5p, mmu-miR-466k, mmu-miR-466l-5p, mmu-miR-499-5p, mmu-miR-539-3p, mmu-miR-675-3p, mmu-miR-9-5p, mmu-miR-93-5p
